Organism: Homo sapiens
Source: Alliance of Genome Resources disease annotations
Evidence codes: IAGP association of genotype and phenotype

Associated genes (1):
- UCHL1 (ubiquitin C-terminal hydrolase L1): implicated, IAGP

Disease: hereditary spastic paraplegia 79B
A hereditary spastic paraplegia characterized by onset of spastic paraplegia and optic atrophy in the first decade of life that has material basis in homozygous or compound heterozygous mutation in the UCHL1 gene on chromosome 4p13.
Identifier: DOID:0112344
Synonyms: autosomal recessive spastic paraplegia 79B; early-onset progressive neurodegeneration-blindness-ataxia-spasticity syndrome; NDGOA; neurodegeneration with optic atrophy, childhood-onset; SPG79B
Parent terms: is a autosomal recessive disease; is a hereditary spastic paraplegia
